protein tyrosine kinase binding
Bos taurus, Gene Ontology annotations

Binding to protein tyrosine kinase.

Identifier: GO:1990782
Synonyms: tyrosine kinase binding
Parent terms: is a protein kinase binding
Child terms with annotated genes: receptor tyrosine kinase binding (43)
Aspect: molecular function
Evidence codes: IBA biological aspect of ancestor; IEA electronic annotation

Genes annotated directly (2):
- BANK1 (B cell scaffold protein with ankyrin repeats 1): enables, IBA; IEA
- CEACAM1 (CEA cell adhesion molecule 1): enables, IBA

Genes annotated directly: enables, IEA (16):
BMPR2 CD247 CD4 CDH5 DSCAM EPHA4 GJA1 GP6 GPRC5B GPX1 NEDD9 PHYHIP PLCG2 PRR7 SH2B3 TRIM6

Further genes annotated to more specific terms (43):
- ERBB2 (erb-b2 receptor tyrosine kinase 2)
- CADM4 (cell adhesion molecule 4)
- IRS2 (insulin receptor substrate 2)
- SOCS5 (suppressor of cytokine signaling 5)
- ARHGEF16 (Rho guanine nucleotide exchange factor 16)
- RACK1 (receptor for activated C kinase 1)
- TRADD (TNFRSF1A associated via death domain)
- PITPNM3 (PITPNM family member 3)
- SHC3 (SHC adaptor protein 3)
- FRS2 (fibroblast growth factor receptor substrate 2)
- IRS1 (insulin receptor substrate 1)
- DOCK4 (dedicator of cytokinesis 4)
- DGKQ (diacylglycerol kinase theta)
- PIK3R2 (phosphoinositide-3-kinase regulatory subunit 2)
- FIZ1 (FLT3 interacting zinc finger 1)
- PSPN (persephin)
- DAZAP2 (DAZ associated protein 2)
- GDNF (glial cell derived neurotrophic factor)
- CRK (CRK proto-oncogene, adaptor protein)
- ANGPT1 (angiopoietin 1)
- FNTA (farnesyltransferase, CAAX box, subunit alpha)
- ANGPT4 (angiopoietin 4)
- PTPN1 (protein tyrosine phosphatase non-receptor type 1)
- SHC1 (SHC adaptor protein 1)
- ARTN (artemin)
- ANGPT2 (angiopoietin 2)
- SHC2 (SHC adaptor protein 2)
- SHC4 (SHC adaptor protein 4)
- PTPN11 (protein tyrosine phosphatase non-receptor type 11)
- ALKAL1 (ALK and LTK ligand 1)
- ALKAL2 (ALK and LTK ligand 2)
- PTPN2 (protein tyrosine phosphatase non-receptor type 2)
- NRTN (neurturin)
- GFRAL (GDNF family receptor alpha like)
- PIK3R1 (phosphoinositide-3-kinase regulatory subunit 1)
- LRP4 (LDL receptor related protein 4)
- GRB2 (growth factor receptor bound protein 2)
- GAB2 (GRB2 associated binding protein 2)
- PTPN14 (protein tyrosine phosphatase non-receptor type 14)
- PCNA (proliferating cell nuclear antigen)
- SH2B2 (SH2B adaptor protein 2)
- DOK2 (docking protein 2)
- MST1 (macrophage stimulating 1)
